Organism: Mus musculus (genes given as human orthologs)
Source: Harmonizome dataset Allen Brain Atlas Adult Mouse Brain Tissue Gene Expression Profiles
Set type: tissue
Association: gene-tissue associations by differential expression of gene across tissues
Measurement: gene expression by in situ hybridization

High expression (942):
SDHB, ITPRIP, FH, MRPL11, NPLOC4, FGGY, PDCD6IP, OR51T1, FAU, DNM1L, ZNF616, CFAP69, TMEM62, WFIKKN1, LAMB1, NXN, SNX22, NDUFAF7, SNAPC1, EDEM1, DDRGK1, DHX29, ABHD12, SYN3, SMG6,
USP48, POLDIP2, SELENOI, COL13A1, NPC2, ASNSD1, KIF1A, TEX264, PRELP, MICOS10, CISD3, SNX6, DGKQ, RAB9A, CCDC61, ALDOA, TMPRSS11F, SCN9A, HSPH1, LDHD, GARS1, TRAPPC8, LONP1, RB1CC1, PTGES3,
FAAP100, RNFT2, HSPB1, DET1, EXOC6B, LCN6, ATP5MK, PRDM2, MOB4, LAMA5, SDCBP, CLTC, LRPPRC, CEP57, PDSS2, MRPS25, SUPT4H1, RTL5, CAPN7, TSPAN3, BRAF, KCNK9, GET4, MAST2, WT1,
NPHP4, SNAP23, UHMK1, COX5A, ISCU, ELOVL7, KRTCAP2, UTS2B, NDUFC1, LRRC14, HR, TSLIG1, RNF41, NDUFB6, MAP4K2, LAMA1, NKAIN3, CATSPER2, SCRN3, RRM1, PLEKHB2, IP6K1, STRA6, CAPN1, SLC9D1,
DDX1, FASN, UFD1, SLCO5A1, SLC13A4, RHOA, CARD19, INSRR, RACK1, SMAP2, ATP6V1A, MAGEE1, ADAP2, GAN, ZNF106, VAT1L, SLC25A46, GGA2, PDCD6, MAB21L2, DCDC1, TUBGCP6, FUNDC1, ATP6V1F, CDC25A,
HPS4, TSPAN17, FITM2, HFE, HADHB, MTREX, NTRK1, NHS, GSPT1, PSMB2, PHLPP2, FZD4, ENDOG, SENP5, NSDHL, LRAT, TLE2, SPRYD3, SHOC2, ANAPC2, TUBB1, WDR20, MLF1, MAP6, TXN,
RNF145, PTGR2, FREM1, NDUFA1, KIF3A, PARVA, MKKS, PTP4A2, NDUFS8, RS1, ACTL6A, TIMM29, TMCO1, LGALS1, PAX5, ATP5MC1, DUSP13B, LETM1, ACTR1A, AVL9, EIF3K, L3MBTL3, MAP2K7, SNX32, DHX9,
SACK1E, CAB39, MAST4, IGFBP3, C4orf17, TMEM87B, DNAJB7, GABRR2, NRBP1, MICALL2, MYDGF, RAVER1, NT5C3B, LINGO4, RGSL1, SLC15A4, KLC4, ATP6V1H, COA3, CDADC1, ANKRD35, RBM3, UBXN2A, TGFB1, MECR,
UBE2N, ANXA5, C18orf54, MMUT, PDIA3, SGSM3, RGS6, NOX1, PCNP, ACADL, MRPS18A, B3GAT3, MYH10, AK8, TRAPPC4, HECTD1, KIF9, BSCL2, DNTTIP1, SUOX, DMAC2, PSMA7, PALM3, DDR1, DNAJA2,
ZBTB4, PGAM1, AGO2, GPATCH2L, PDCL3, SUPT3H, EDIL3, IQCH, MEOX1, SPINT4, DUSP12, PYGB, RUVBL1, RBMS3, GRK2, YTHDF1, PSMC2, STK33, TLE5, ITGA11, MORF4L2, CUL4B, STK32A, UTP15, MGAT5,
GATAD1, SULF1, MOCS2, UBE3C, PCSK4, PORCN, SSBP3, HUWE1, ARHGEF10L, HSPD1, ACE, ADAMTS6, METAP1, THOC5, LNPEP, FASTK, SPINT2, SHOX2, OGDHL, ARMC6, ATP10B, IER3IP1, CPSF2, RRAGC, MSN,
SNAPIN, LY6G5B, TAS2R4, LRRC58, PTAFR, TCF19, AP1M1, SKP2, EHD3, MGST2, RTRAF, FBXO27, TMEM41B, ACLY, MC4R, USP5, PTDSS1, ACAD8, LONP2, DYDC2, AKAP12, LRRC10, NDUFA10, AKR1C4, LAMC3,
NCOR2, RBPMS2, AK9, SOWAHD, ANTKMT, GRM6, S100A10, MBTPS2, NUCB1, BABAM1, SPR, TSSC4, STX7, PAFAH1B3, BOLL, UBE2J1, PITRM1, CHMP3, SYNJ2BP, TMED6, PBX1, SERINC3, DOK1, COL8A1, SLC7A14,
ETFRF1, BIVM, AHCYL2, KLHL11, ID1, VKORC1L1, CSK, DPH1, MRPL4, TRAP1, SRP72, NUDT22, SLC25A30, SLC24A5, ZNF507, ATIC, HSPA9, UBE4A, LRSAM1, IDE, SF3A3, PHF20, CCDC32, HDGFL2, CYP51A1,
ACTN2, TOMM22, SCPEP1, TMEM192, THTPA, UBE2D2, ITGB2, RPL23, CIBAR1, RNF14, UGGT1, TMEM14A, PIK3CB, PEBP1, PARVB, HIGD1A, MIER3, MOV10L1, INMT, TSPYL5, PPP1R13B, OCIAD1, ANKRD28, PSMD12, HSPA4L,
COG5, TTC12, TAFAZZIN, TRMT112, LCN10, SUCLG2, CDC50A, DNASE1L1, PYROXD2, APLP2, EVI5, OPA1, IFNE, BICD1, ZNF274, LRRC34, AQP1, EMC10, BICD2, NIPSNAP2, GABRA6, CCDC97, PTBP2, PIP4P2, CDKN2B,
DLEC1, MGAM, RIN3, CPLANE2, LRRC43, RPL31, SNX10, FMO5, LDLR, PRXL2B, FAM209B, SLC9A7, PSME3IP1, LNPK, RUNX1, CIMAP1A, SH2D3C, LAPTM4B, TBC1D9B, ZNF770, ABCC5, GAS2L1, WNT6, PARN, PRR32,
ADPRH, EIF2S2, PSMF1, ACTR10, SLC25A31, PCOLCE2, PLBD2, ZNF622, SYT4, HYOU1, BEST1, HADHA, TEDC2, NSRP1, SNX14, ACTR1B, KL, SGPL1, NDUFC2, DEXI, FAM120A, MPHOSPH8, PNPT1, TRIM21, MRPL54,
MYOM2, UGCG, CEP164, OTX2, TSPAN6, TMC7, H1-8, MPHOSPH10, MSRB3, ARTN, GOT1, TMEM33, VAPB, IDS, SRPRA, PSME1, MARK4, L3HYPDH, COPS5, ATRAID, GRIPAP1, SAMD10, LEMD3, FXR1, SPAG8,
ECHS1, EPS15L1, HARS2, EEF1AKMT2, RAB6B, SELENON, MYH7, BCAP31, LHFPL2, TBC1D15, UTP3, M6PR, SPMAP2, BTRC, TMF1, SNRPD2, PREB, ZNF567, SEC24C, KCNA2, ENY2, SYNC, MYO7A, AGO1, ATP6AP2,
ANO6, COL4A3, METTL26, FLOT2, TBC1D25, SNTA1, MBD2, ZW10, DEF8, MSANTD4, IPO8, WDR45, TTC34, KRT40, NCOA4, UQCRHL, ZNF251, AASS, DDX52, STAM, CHLSN, PEX16, FAM120B, ZSWIM8, STARD13,
KLHDC10, FRS3, ZMAT3, SERPINA3, DCAF4, LRRC47, VIT, ARHGAP12, CCDC126, MSTO1, GPR108, P2RX6, CHP1, PCDHA7, CHODL, PREPL, KCTD8, CEPT1, REM1, TM2D2, NDUFS3, MRPL35, MTMR3, SCOC, MIX23,
ANKRD55, ABCA13, FIMP1, TM9SF4, CCDC13, MPDZ, GFRA4, IZUMO1, RBMS1, ZC3HAV1L, SNX4, ARL14EP, DNPEP, HEXIM1, MED21, F9, ZDHHC3, LAYN, PPP2R1A, DSTN, KCTD20, BLOC1S1, UTS2, RNF157, PRDM10,
G3BP2, PACRG, MAK, ZFP2, C6orf163, COQ6, UBXN1, LMF1, F7, HMBOX1, ORC2, HS1BP3, HAUS1, MFAP3L, FBXO42, PNRC1, ATP6V1G1, UBE4B, LYPLA1, EXOC5, PATE2, CLDND1, RAG2, TRIM16, PDZD7,
ASCC1, PKHD1L1, TP53INP2, CFAP36, ODAD1, TKTL2, ACBD4, ARFIP2, GPRIN2, MYH14, UBE2L3, COPS7A, LOC100129924, ARL14, IRX2, SLC67A2, ETFA, AKR1B1, COQ3, ARHGAP28, SCN8A, HPS3, WDR11, RALGAPA2, RNF166,
SMARCA5, TYW1, TSPAN4, AMIGO3, APEH, ACRBP, KATNB1, KDM4D, FDPS, NFATC2IP, PSMD5, NIF3L1, GLB1L3, FXYD3, LYRM4, TSHZ2, CD164, RAP1GAP, IFT46, ISOC1, FZD10, DYNC1I1, TRUB1, PJA1, GPSM3,
SCFD1, KCTD19, PLEKHM2, WARS1, CNN3, HTATIP2, UCHL1, CFAP300, GGNBP2, KRT32, CEP162, NSMAF, FAM234A, PSME2, PPIP5K2, CKLF, PFN1, KANSL2, ATMIN, EOGT, CTTN, LRP1B, PAPLN, PPP1R3F, RBM47,
IL22RA1, SEMA3B, DRC9, MRTO4, SH3TC1, OAT, CLASP1, SRP19, SRP68, COG7, RIPPLY2, ARL5A, EME1, ABCC10, EMP1, VPS29, SEC24A, WDFY2, ALG1, PIAS4, DIP2C, MET, MAGEE2, ATE1, POP5,
VWA3B, TOM1L1, PSMD2, LOC101929469, PSMD1, EPHX1, TBC1D1, CECR2, PPIL1, TCEAL6, RBM39, C11orf65, CNNM2, ATPAF2, ANKS3, PLGRKT, ARFGEF3, NDUFA8, BECN1, RAD52, UBR4, NUDT12, EIF4EBP3, PSMC1, PI15,
PLD4, PDE7A, IFT70A, ETFB, TMEM255B, UROS, CABP7, EXOG, CLCN6, SLC35B1, SLC37A2, EIF2AK1, C1QTNF9B, DAD1, RHCG, IDH3A, PRDM4, SACK1H, PDCD2, SHBG, JAG1, ECSIT, TAS2R7, MAPK11, SCAP,
ZNF665, HDDC2, TMIGD1, VPS37B, WDR86, RRAGB, FUT2, TTC21B, TRAPPC1, LPP, TSC22D3, TBC1D9, PMEPA1, CRADD, GBF1, POLRMT, SGK1, THUMPD2, GNG5, CSF2RA, EIF3J, ACBD5, C17orf67, RAB11A, RBM44,
HYPK, ADGRG1, CORIN, CEP126, POLR3K, GALR2, STIP1, RPL7A, BPIFB2, BAP1, LDAH, TTBK2, ADAM19, MARS1, EPC1, FNDC5, ABCB8, TTR, ELP1, ERAL1, DCAF11, NEK9, SLX4IP, PTPN20, KIFC3,
COXFA4, SNCG, GLS2, TFRC, APOO, ZNF566, ABCC2, MTRES1, DNAH6, ZBTB24, FBXW2, SARAF, ZFYVE16, ABLIM2, DAPK3, TYMP, GPATCH8, SLC26A11, DCAF8, RPL12, MUSK, RNF115, ASB2, FADS1, PGP,
PCDHGB1, GPATCH11, A4GALT, TAF1, FOXK2, TADA2B, TMEM175, ZNF516, HDAC8, HDHD2, CLMB, PRDM14, CLCN3, CANX, MAP1S, CHCHD7, MAMDC2, NME5, RAB2A, ARHGEF15, BCKDHB, KLHL9, CHRNB1, CXCL3, COPS3,
SLC38A12, CTBP1, KCTD10, KCNE2, ENTPD2, CFAP65, CCDC54, ZC2HC1A, WDR35, MID2, CFAP157, ABCA7, SLC45A2, KCNA5, CBY1, IDH3B, PLCE1, IQCJ, UBA3, ALX1, OLFM2, STEAP2, KRT12, MAP2K2, KCNH2,
PPP2R2B, HSPA5, ELAVL1, OR10C1, FXYD1, TMEM237, HYAL2, DNAI4, SLURP1, OSGEPL1, GAL3ST2, SLC25A17, MCCC1, PLPP4, MAP1B, RSPO2, EPG5, TTC39B, MUL1, ATP9B, C1orf159, TSEN54, ACP7, F11R, DRAP1,
NOP53, SLC35F2, SLC25A37, SOX5, ADAMTS10, CARMIL2, ADSS2, RET, KPNB1, CCDC177, STARD4, GNS, PDK4, BIN3, TSPO, ALOX5, HK1, CLASP2, DRG1, KERA, COL8A2, FUT4, ARHGEF16, RPL30, RSPH3,
CHPF, RANBP3, PRDX5, HDLBP, XCL1, UBFD1, ZNF551, PRKCI, ZMYM4, ALS2, ADGRD1, TSTD2, MTHFD2L, TRNP1, MROH1, SLC44A2, DNAI3

Low expression (645):
SIRPB1, GALNT18, LITAF, CCDC9, NOP16, ZFP36, GDPGP1, SORCS2, PRND, PDZD8, TAGAP, APOC4, SLC16A11, KY, FBXL8, ARAF, RPAP2, MORC1, NNMT, FTSJ1, XRCC6, CPT1B, SCLY, POLE2, RITA1,
TEK, RSF1, GATD1, SERPINA6, REEP3, PIP5K1A, IDO2, ELAPOR1, GTF2E2, NXNL1, CETN2, RNF180, RNF135, CXCL17, CSN3, CD40, DGKK, ZNF143, C1RL, DNASE2B, GAS7, NFE2, KIAA1191, FAM32A, NUDT9,
POFUT3, SELENOS, ADAM12, RBM28, BROX, SCN5A, GJA3, CTDNEP1, KCNK10, GHDC, CWC27, GPR88, THAP7, C9orf152, UBR7, MYL6B, EBP, PUS7, RGMB, NUP42, ALG8, RAB5C, UTP4, ZNF692, CCDC198,
LRRC32, ASIC1, DERL1, CDHR5, RABIF, ETFBKMT, FAM167B, B9D2, DHX32, KLHL28, DBP, USP30, EFCAB6, LMCD1, PLXNC1, TLCD4, XXYLT1, CPN1, SOBP, PEX7, MEGF6, GPR26, SLC20A2, RUNDC3B, JAM2,
GGA1, ZGRF1, RBSN, FAABTP, TERT, PODN, BORCS7, MDFI, COA5, TMEM116, ZNF334, TEX13A, ADAM11, MED30, PHTF2, LEMD2, POLR1G, FAM89A, EFHB, RPL27, NAV2, SERINC4, KLC3, SUGCT, PAPSS1,
ZNF518B, LYPD1, MAP3K12, FABP4, FXN, GYPC, MAZ, CD5, CRYBG1, CD7, NEK6, SLC36A2, MANSC4, HNRNPU, MBOAT2, RGL2, CDCA3, AIRIM, ZC3H12D, BAZ1B, C1QTNF7, TCF7L2, ALDH3A2, ASIC2, MARK3,
SPATA2L, ENAM, FZD1, CHMP4C, NMI, NANS, MPIG6B, SIRT7, PIGL, ZC3H18, TMEM144, ARHGAP45, MTMR12, NCEH1, GPR34, AGBL5, AEBP2, MICAL2, APOF, DCAKD, GFRA2, ABHD16A, BMP15, ZNF408, ZNF777,
RSPH6A, CACNA1D, USP37, PPP1R16B, C5orf47, BLOC1S3, GABRA5, TGM4, PARP8, NOL11, TPK1, YIPF5, AGER, ADA, GPR156, CENPT, GNAI1, SNRNP70, RPTN, MAPK7, CSTPP1, NHERF1, IDNK, ASIC4, PLEKHF1,
HTRA4, LTB4R, IL24, AJUBA, INPP5B, EIF2AK3, EIF2B2, PIGA, TRAF1, CHTF8, FNDC7, RICTOR, HSD17B4, MALT1, ECD, SEMA4A, NHEJ1, TBC1D10A, TBC1D8, ARHGDIB, TOX3, CDX1, CRIP3, EIF3M, SUN5,
RRH, CCDC181, MEF2D, CTSA, C10orf53, DCTN2, SESN2, MACC1, DLG4, LARP4B, RARRES1, LHFPL4, FOXP3, SIX2, TMC8, SLC30A2, WDR91, THEM5, RIPOR1, GUCY2C, FBLN2, TNNC1, C11orf24, NAA35, LYRM2,
ZNF471, COL18A1, FAM133B, SSH1, POGK, NANP, PCNX1, AQP3, BHLHA15, FCMR, AZGP1, ZFYVE1, AMER3, NUMA1, BANP, ESRP1, OXCT1, ARFGAP1, EDAR, ALKBH8, TBC1D22B, PABPC5, SPATA32, KCNJ6, ETS2,
RAD21, LIMD2, GNL3, MED29, IL12B, SMIM24, SPHK2, SRPX2, IL18R1, ZNF436, PFN4, OLR1, DVL2, YIPF4, BRIX1, CCSAP, C6orf62, CCDC158, CD47, PRSS16, TM9SF1, SMPD2, NME3, KCNJ9, EPB41L2,
MCCC2, LMBR1, GSTA3, TIMMDC1, BCAP29, MTMR2, WDR37, TCAP, HTRA3, MAGEB16, ABHD13, MLYCD, PLA2G5, GPR155, BORA, NKAPL, GARIN5B, CXXC1, RAP2A, TENM4, MCOLN2, DAB1, GPR17, SLC23A1, TMEM161B,
S100G, KLF9, CTSE, FBXO32, GDF6, ACE2, PPP1R17, PGM2L1, TEP1, ADAT1, LYPLAL1, JADE1, NR4A2, IGSF3, ARHGAP17, RASA3, SELPLG, C21orf91, TUFT1, RAD54L2, CHN2, CAPG, SSX2IP, PIKFYVE, PSMD11,
DPY30, LRIG3, MMP20, RFX7, ZMYND11, LXN, TES, MTTP, PLPPR5, PHKG1, SUMO2, TIA1, CALML5, NAGS, XRCC1, DPPA5, TMT1B, CDC40, NTM, METTL5, PXDN, ALAS1, STK26, FGG, IKBIP,
FERD3L, SAR1A, EPX, LOC646862, C6orf141, PCSK5, SIX3, MSC, SLC41A1, ZNF281, LNX2, SMARCE1, CLIP1, FANK1, ITGB7, LCN12, IRF2, MRI1, MNT, PDE4DIP, ISCA1, SDS, SIRPA, PTH2R, PIWIL1,
SETD2, SFXN2, EMC3, NARF, ADGRA1, MGAT1, MAT2A, GATB, MED13L, DMAC1, SMAD7, SRRT, PLPP6, SIGLEC10, BET1L, RANGAP1, PLCL2, ETV1, ST3GAL2, APBB1IP, CRELD2, SNX18, LILRA5, RHOU, LUC7L,
OAF, ST6GALNAC1, ECE1, SAP18, ZNF638, SLCO2B1, EXOC3L2, IFRD1, LRRC42, PCDHB15, FBXO4, ENG, NCK1, RGL1, EDARADD, SSH3, DGKH, LRRC26, CTSW, GBP7, MYLK4, DCTN5, SEBOX, WIPI1, DPYD,
PRSS37, TPD52L3, SLC25A21, CLVS1, RMI1, KIF18A, ZNF239, GPR137C, ACOT2, AREG, GABRB2, CHRNA9, USP36, RIMS2, STAMBP, RTN1, U2AF2, OR10P1, SMG9, FAAP20, HMGCR, KCNMB4, EPC2, BSND, GMPR2,
SYNGR2, ATF7IP, HEBP1, ZWILCH, MED26, STARD7, CBX1, SPRR3, ERLEC1, DPP7, CDK5R1, RASGEF1A, TRIP13, CRLF1, RPS20, ZNF322, HEG1, HSD3B2, VPS37C, C2CD4C, ALKBH4, HNF4A, PEX6, SLC28A1, PCDH20,
RSBN1, ZNF383, BPIFB4, MPP2, CTPS2, PNKP, TBCCD1, ZBTB12, ZMYND10, LPAR2, SP110, BCL11B, MRPL51, ARSK, CIRBP, RAMP3, SARS1, DPF1, HMGCS2, MPHOSPH6, WNT9A, ANKS1B, REM2, CALHM2, CYP4A22,
ANAPC1, PPP1R3C, CCDC12, SHANK2, SFTPD, TAOK1, EIF2AK2, CDC42BPA, THAP12, PALM, RORB, TMEM64, SLC25A38, PUM3, LRRC66, MPRIP, ICAM4, FST, HDC, HS3ST1, NADK2, CCK, ADAMTS9, RREB1, FBP1,
FGD6, IGF2BP2, KBTBD4, EMSY, ADAM17, TMEM150A, FLOT1, PIGY, C3orf70, EIF4EBP2, AFG2A, ABCA8, THBS1, FBH1, SSR3, USP46, PFAS, MYNN, CDK10, GULP1, PRPF19, HIP1, CFAP410, LIX1, GBA2,
ANKRD26, UBE2M, CNTROB, TRRAP, C3orf62, MTCL1, BAIAP2L2, EBI3, FCER2, PLXND1, EPHA5, SLC35B3, DGAT2, SAXO5, MAN2C1, C11orf96, SPPL3, NR1D1, LRRN4, EMP3, JPH4, NUDT13, PHAF1, NTMT1, EP400,
CIMIP6, GPAT2, ZBTB35, R3HDM1, BNIP5, POLR1D, CDC42SE2, PLPPR4, DNMT3L, AGXT, SLC17A9, APIP, PHF8, MSX2, MS4A1, MBNL2, CHN1, CHD3, TMCC3, PPP6R2, DNAJB5, CERS6, FOXJ3, MMADHC, ZNF354C,
ACTL9, ARHGEF18, TRIM35, PSMC3IP, RIMBP2, DUSP26, GALNT2, CORO1A, CASZ1, TRIL, SHC3, GRXCR1, KLHL40, CAMK2B, WIPF2, COL9A2, PHLDA1, OR1B1, RSPH14, ERRFI1

Gene set: r7 portion of the hypoglossal motor nucleus
